congenital nystagmus 1
Mus musculus, Rat Genome Database disease ontology annotations

A congenital nystagmus that has material basis in mutation in the FRMD7 gene (FERM domain-containing-7) on chromosome Xq26.

Identifier: DOID:0111790
Synonyms: congenital motor nystagmus; congenital motor nystagmus 1; FRMD7-related condition; FRMD7-RELATED DISORDERS; FRMD7-related infantile nystagmus; NYS1
Parent terms: is a X-linked recessive disease; is a congenital nystagmus
Evidence codes: IAGP association of genotype and phenotype; ISO sequence orthology

Genes annotated directly (1):
- Frmd7 (FERM domain containing 7): IAGP from MouseDO; ISO from OMIM; ISO from ClinVar PMID:17013395; 1 more
